# norepinephrine metabolic process

Organism: Sus scrofa
Source: Gene Ontology annotations
Aspect: biological process
Evidence codes: IBA biological aspect of ancestor; IEA electronic annotation

The chemical reactions and pathways involving norepinephrine, a hormone secreted by the adrenal medulla, and a neurotransmitter in the sympathetic peripheral nervous system and in some tracts in the central nervous system. It is also the demethylated biosynthetic precursor of epinephrine.

Genes annotated directly (2):
- RNF180 (ring finger protein 180): involved in, IBA
- EDNRA (endothelin receptor type A): involved in, IEA

Further genes annotated to more specific terms (3):
DBH, INSM1, TH

Identifier: GO:0042415
Synonyms: levarterenol metabolic process; levarterenol metabolism; noradrenaline metabolic process; noradrenaline metabolism; norepinephrine metabolism
Parent terms: is a catecholamine metabolic process
Child terms with annotated genes: norepinephrine biosynthetic process (3)
